Organism: Homo sapiens
Source: Harmonizome dataset Allen Brain Atlas Adult Human Brain Tissue Gene Expression Profiles
Set type: tissue
Association: gene-tissue associations by differential expression of gene across tissues
Measurement: gene expression by microarray

High expression (190):
ADCY6, TM7SF3, YARS2, LYRM7, RMDN2, HERC2, SEC16B, PRPF19, SENP2, KCNMB3, TEX29, MICOS10, MPRIP, AQP4-AS1, SLC25A26, RBSN, PRMT5, TTLL12, NOMO1, RTN4IP1, FAM24A, LRRC20, ATP5MC1P5, FBXW2, ETF1,
DNAJA2, RCVRN, PRKAG1, NF2, MIGA1, STK4, RB1CC1, PITRM1, ZNF25, TSR2, LOC100133150, CKAP5, GOLGB1, LYRM4, TDO2, AZIN1, CHCHD4, CLPTM1, MAPT, CZIB, ELAC2, UBE2M, DYNC2I1, FN3KRP, COPS8,
BTBD10, AHSA1, ZYG11B, CDC123, MARS1, ARHGEF9, RAC1, PSMG3-AS1, TTI1, HEXB, PTH2R, LOC729680, ATG13, COPS7A, RAD50, WDR46, EI24, SAE1, KDM3A, EARS2, TUBAP2, DPP8, KIF1A, HEXIM1, OAZ1,
COX4I1, FTH1, LINC00342, UTP3, CMAHP, ITGB1BP1, LOC284441, TARS2, KRT5, ST3GAL3, RAP2A, BCL7B, AMN1, EIF2S1, EIF4G1, GMPR2, METTL21C, UBE2D4, PRKDC, TMEM203, RNF166, ZNF365, TRIM41, TRIM51EP, GBF1,
PDAP1, PEX14, KRAS, FAM120A2P, DLD, WDR4, TMEM183A, C2orf69, SAP18, UBE2K, PTPN5, ATXN7L3B, LOC100126784, RMND5B, EBNA1BP2, TVP23A, RAD1, GABARAPL1, ELOC, ABCF2, ATP6V1B1, COA8, TUBG2, PDPK1, ATG5,
ZC3H15, SLITRK2, NAA20, CUL2, DCTD, GSDME, DPAGT1, PPA2, EXOC7, NBPF4, ADORA1, PIP4K2C, SYCE1, MAP1A, ACTR1B, AARS1, GABARAPL3, NOX4, NEDD8, FBXL17, ENOPH1, AGAP1, DCTN6, THYN1, RTN4,
FEZ2, TRPM2, CLSTN1, DUXAP10, PHB1, AMZ2, SGSM2, KIF24, LOC389895, PRPS1, LOC148413, GALNTL5, STX19, SLC4A1AP, BAP1, NSD2, PJVK, MOAP1, NABP2, TTC9, NEURL4, TIMM17A, HDAC11, SH3GL3, SATL1,
PCMT1, UBE2QL1, FAM89B, PSMC3, HACE1, ADCK1, NOMO2, SELENOT, SYMPK, TERF2, CFAP410, PPP1R12C, RPSAP52, CCNYL1, NUF2

Low expression (692):
DCD, CTRC, OSGIN1, CLDN14, UCMA, KLF1, GSTA3, RLN3, TYMP, TAT, LEMD2, MCHR2-AS1, OR4P4, GPHA2, LGALS7, MYO15B, CGAS, VCF1, PDE6G, SLC22A25, ST14, SYCP1, CPA3, UCN3, TAS2R41,
ZNHIT2, ARHGEF5, PHETA1, SPATA31E1, PRR35, SDC1, MIP, FOXD2, KRTAP12-1, POLR1G, CIMAP2, LIPT1, LCE3B, CYP27C1, FOXC2, SLC36A3, ZNF805, SBK2, TMCO2, SOX15, DEFB130A, MYEOV, PTH2, KCNK13, IL17C,
ANKRD33, KIFC1, CD3E, FOXA3, PRSS53, PRLH, ZNF837, CELA2B, TRABD, NFATC1, OBP2B, KRTAP3-2, SCARF1, PRPF40A, IZUMO1R, ADAMTSL5, LINC01548, AMN, GAPDHS, SLC35G1, PARP10, SF3B4, SERPINB10, NGF, IRF2BPL,
SH2D3A, NR0B2, NRTN, CCDC120, SHOX, GUCY2GP, CSF2RB, TSPAN10, NCCRP1, ETV3, PLA2G2D, ZNF548, DNAJB13, PRSS22, DPRX, TMIGD2, LOC100132062, FKBP6, CNGA1, PRKACG, CBLN3, MAP2K7, MMP25, POLM, EXOC3L1,
LCE1F, ZBTB42, C4BPA, ETV2, ACTRT2, OR11H12, SP6, NACC2, NAMPT, SALL4, BMF, SLC16A8, LTB4R2, ZNF718, UGT2A1, S1PR2, CYP4A11, F2RL3, SPRY3, LY6G5C, MUC6, RIPK1, FGF8, ISM2, MOCOS,
CTF1, FGFBP1, CYP2W1, METAP1D, SP3, RHBDD3, ALKBH7, SCN4A, LOC100129434, MYL2, ESR1, RPL13AP17, LINC00482, ZNF264, TSHB, ATXN1L, ASIC3, LINC01144, LOC100131582, IGFALS, TP73, RAB38, C20orf144, OXT, LOC729458,
KDELR1, MYO1A, LCN9, HSD3B7, CELA1, TMEM89, LMOD2, GDF5, DEFB132, CEL, SPINDOC, H2AC12, MFN1, WDTC1, MMP11, SUPT20H, SMCO3, KRTAP19-7, GABRQ, ITPRID1, HMSD, LPAR5, LINC00304, FBXL21P, CRB3,
TNFRSF13C, NOS3, WDR75, IPMK, OR8G2P, FCMR, GFRA4, HOXB9, PERM1, KBTBD13, GUCA2A, FFAR2, FAM120C, OR4X2, OR5H1, WWOX, CDHR5, HOXD11, MYBL2, HOGA1, DYNLT2, BIRC6, SLC6A18, SERF2, TXLNGY,
BHLHA15, MRGPRE, CLEC11A, RDH14, H2AJ, NR5A2, TM6SF2, PROX2, OR6N2, ESPNL, HTR1B, ARSD, BIN3-IT1, GH2, KRTAP20-2, NDOR1, OR8B3, MYCL, H2AC13, OR6M1, CFAP107, FRMD1, LCN6, KCND1, TMPRSS15,
FIBCD1, TSGA13, EPHX3, C20orf204, LOC284912, ARID1B, PLSCR5, LRRC4B, ZC3H8, CBLC, IRAK2, ELN, CPN1, LYPD3, SCNN1B, SLC1A5, NFATC2, POU2F3, CACFD1, SERPINF2, PRSS8, H2AB2, KRTAP2-3, OR5C1, TJP3,
ABCC6, ATG4A, LOC100129478, TROAP, SERINC4, CNR2, ZBTB12, TSEN54, P2RX2, NOC4L, XPNPEP2, TPTEP1, RAMP2, LCE2D, UTF1, RTP2, ZNF569, TZMP1, RFX1, ALOX15B, MC3R, RNF122, PSG7, TREX2, ALPP,
OAS3, RBM38, ICAM4, LOC100132977, OR11A1, TBATA, SPI1, TLX1NB, OR3A1, TSGA10IP, H2BC6, SMAGP, H2BC3, IL21R, DBX1, UCN2, FBXL8, RBPJL, CLEC10A, PTPRCAP, CDK3, CIMAP1B, KLK12, BICRA, ANO7,
SSC5D, LINC02694, MAT1A, GML, NXPH4, OR51G2, GZMM, THOC6, H1-2, NHLH2, SPOUT1, TMEM40, KISS1, PTCRA, S100A14, COX6A2, UMOD, RUNX3, H2BC7, LMCD1, KRTAP20-1, CASZ1, C11orf21, USP17L25, OR10H1,
TLX3, LOC730183, MYBPH, KRTAP12-4, LGALS7B, TBX21, IRGC, LDLRAD2, TNFRSF12A, TIGD4, OR6N1, ANKRD53, PPP2R3B, APOA1, IGFL3, WFDC8, OLIG3, ALDH3B2, DEFB4A, EVA1B, CIMAP1A, H2BC17, LRRC30, TMEM252, NOBOX,
SYCN, FGF3, PTGER1, UHRF1, IVL, PRRG2, LMX1A, ESRRB, CDK2, TLX1, ZMIZ1, LFNG, PLIN4, MUC5AC, CNGB1, MAGEA5P, PLBD2, FCER2, PGK2, FITM1, H2BC13, SAA2, KLHDC7B, SCGB3A2, LILRB5,
OR6W1P, SFN, OR8U9, CLDND2, EIF3B, H2AC21, HROB, WASH7P, NDUFB2-AS1, ABI3, PRR23A, SLC6A5, FBXO24, FLT4, LRP1, SEBOX, PCNX3, LOC644762, PLEKHG7, GAS8-AS1, MROH6, SETMAR, MFSD2B, SPRR1A, TAS2R46,
CD3D, HOXA5, RAPSN, MYADML, SLC13A2, ZDHHC8, NRN1L, ZNF746, TMEM72, FUT8-AS1, BMP5, TTTY13, CHST12, VPREB1, LHX9, ZSWIM9, FAM25C, UNC13D, APOBEC3F, CBX5, CALHM3, TAC4, ZNF317, ZNF271P, CLCN1,
RPS4Y2, ADGRF3, RPRD2, MOGAT3, EFNA4, WNK4, ACRBP, DCLRE1B, OR4F3, ZNF37A, NPY6RP, RP1L1, SLC22A12, ZNF428, LOC388692, SNAI1, RIPPLY1, NFAM1, KRTAP17-1, ALDH3B1, CYP3A4, GPHB5, PSORS1C2, LOC79999, KLHDC7A,
KRTAP21-2, MUC3A, ACTL7A, SLCO6A1, ASB10, PRDM7, VHRT, SLC22A31, IGF2-AS, SLC5A10, DKK4, TCF23, GJA8, AGAP2-AS1, SPRYD4, CSH1, SCML2, MAGEA10, CDR1, H2AC15, FLJ36848, MMP15, GH1, RUNX1-IT1, NPC1L1,
LCN8, SH2B2, RNF126, PKNOX1, SLC67A2, PLXNB3, FREY1, APOL5, FAM131C, CLRN2, TTC36, MUC3B, INSL4, ARID3A, MXRA8, KRTAP8-1, SLAMF9, SMPDL3B, ZNF296, SLURP1, TAS2R50, SPDYE2, COXFA4L3, HLA-F-AS1, TMEM185B,
S100A2, POM121L4P, KRT38, TMPRSS2, PNP, H2AC20, GPR35, COL4A1, HMGA2, HSPB9, EFNA2, PGF, PRR21, OXLD1, AHNAK, CSNK1D, MRGPRX4, LY6G6C, FAM110D, LRIT1, OXER1, CCDC15, CNFN, PLD4, HOXB-AS3,
GRID2, NTN1, PLCXD2, MBD3L3, MAMSTR, PAPPA2, CPS1-IT1, POFUT2, TMPRSS11E, PLEKHN1, NKX6-3, ACSM2B, TRIOBP, MTG1, TMEM239, GALR2, KIRREL3-AS3, RRM2, WAS, LILRA6, ATP1A1-AS1, BGLAP, CIBAR2, SIGLEC5, SP7,
LOC390705, EGFLAM, CLIC6, HMHB1, FAM174C, PHOSPHO1, CCDC166, CDH24, C2CD4A, TRIM42, SLC22A6, KRTAP23-1, CLDN19, RPL13A, LOC90246, TEX13B, HOXA3, PIMREG, BTN2A3P, KRTAP22-1, SMIM30, SLC39A5, PAX9, CSF1, MSLNL,
YIF1B, C6orf15, LYZL6, TUT1, UNCX, SUN5, IRX1, CIMIP7, PPCDC, DPM3, LIX1L, PITX3, ECHDC3, CCDC78, PRDM13, XYLT2, HOXC11, DEFB115, HOXD3, PPP1R8, HMX2, SAA1, ASCC3, KSR1, SEMA4G,
ELOB, PTTG1IP, SLC5A5, MAFA, UGT1A9, SCTR, HID1, SLC37A2, NAIF1, MUC1, NPVF, NXT1, ENO4, RSPH6A, CASP12, LRRC10, OR2AG2, HHLA2, DNAH17, SYNPO2L, CPTP, CEP162, BSND, PTK7, KAAG1,
SOX14, LRRC61, CTBP1-DT, IFNL3, H2BC26, LHX1, HOXA11, DGKQ, TRIM40, MCM5, PABPC4L, FAM3D, DMRTA1, SPDL1, HSPB2, AQP10, MIER3, TTLL8, SSX5, EGF, H1-4, PROM2, CXCL6, DMBX1, TMEM201,
CCR9, IGSF9, NUCB1, ZNF195, LOC401480, SPIB, TOB1, PHF12, PCDHB19P, SMIM22, TPSG1, ZNF703, H2AC4, MIER2, SLC52A2, FERD3L, EIF5A, H1-7, GGTLC2, H1-0, NKX1-2, DKFZP434F142, EHD1, IL17A, GDF2,
ZNF558, C19orf38, LRRC26, LOC284412, ZNF75A, ARAP1, PHKA2, GPR25, FBN3, LOC100294391, LINC02908, COL1A1, NLRP6, KRTCAP2, ERN2, SHISAL2A, S1PR1

Gene set: supramarginal gyrus, left, superior bank of gyrus
